Organism: Homo sapiens
Source: Harmonizome dataset GO Molecular Function Annotations 2023
Set type: molecular function
Association: gene-molecular function associations from curated gene annotations
Measurement: association by literature curation

Genes (18):
- SOCS6 (suppressor of cytokine signaling 6)
- P3R3URF (PIK3R3 upstream open reading frame)
- PIK3R1 (phosphoinositide-3-kinase regulatory subunit 1)
- PIK3R3 (phosphoinositide-3-kinase regulatory subunit 3)
- CISH (cytokine inducible SH2 containing protein)
- SOCS5 (suppressor of cytokine signaling 5)
- SOCS1 (suppressor of cytokine signaling 1)
- SLA2 (Src like adaptor 2)
- WDR81 (WD repeat domain 81)
- WDR91 (WD repeat domain 91)
- CCKBR (cholecystokinin B receptor)
- PIK3R6 (phosphoinositide-3-kinase regulatory subunit 6)
- SOCS2 (suppressor of cytokine signaling 2)
- SOCS3 (suppressor of cytokine signaling 3)
- PIK3R2 (phosphoinositide-3-kinase regulatory subunit 2)
- SOCS7 (suppressor of cytokine signaling 7)
- PIK3R5 (phosphoinositide-3-kinase regulatory subunit 5)
- AGAP2 (ArfGAP with GTPase domain, ankyrin repeat and PH domain 2)

Gene set: phosphatidylinositol 3-kinase regulator activity
Modulates the activity of any of the phosphatidylinositol 3-kinases (PI3Ks). Regulatory subunits can link a PI3K catalytic subunit to upstream signaling events and help position the catalytic subunits close to their lipid substrates. (Gene Ontology, GO_0035014)
Link: http://amigo.geneontology.org/amigo/term/GO:0035014
